# nociceptin receptor activity

Organism: Danio rerio
Source: Gene Ontology annotations
Aspect: molecular function
Evidence codes: IBA biological aspect of ancestor; IDA direct assay; IEA electronic annotation

Combining with the peptide nociceptin, and transmitting the signal across the membrane by activating an associated G-protein.

Genes annotated directly (2):
- oprl1 (opiate receptor-like 1): enables, IDA PMID:21247980; IEA
- npbwr2a: enables, IBA

Identifier: GO:0001626
Synonyms: nociceptin/orphanin-FQ receptor activity; OFQ receptor activity; ORPH receptor; orphanin-FQ receptor activity
Parent terms: is a G protein-coupled opioid receptor activity; is a G protein-coupled peptide receptor activity
